Organism: Drosophila melanogaster
Source: FlyEnrichr library GO Biological Process GeneRIF Predicted zscore
Set type: genes predicted for the term from their co-expression with genes already linked to it

Genes (99):
Acf, ana1, Bap170, bel, bin3, Blm, BRWD3, Bub1, Capr, Cenp-C, Chd1, clu, cmet, cnk, cnn, cup, Dcr-1, del, dom, dx, E(bx), east, elg1, Fancm, Fs(2)Ket,
G9a, Girdin, H, hang, Hira, hyd, JIL-1, kis, Klp10A, l(3)mbt, larp, lqfR, mask, mei-41, Mi-2, mld, msk, msl-1, Mgtor, mu2, mud, mus101, Naa15-16, Nedd4, nej,
NSD, Nup153, Nup154, Nup214, Nup358, Nup98-96, osa, Pcl, pcm, pds5, PDZ-GEF, Pen, Pi3K68D, poe, PolD1, PolH, Polr2A, pps, Ranbp21, Rbf, RhoGEF2, rictor, rig, rin, Rme-8,
rno, rod, Rok, Rtf1, Sas-4, Scm, scny, Sec16, Set8, skd, slpr, Smurf, Spc105R, srl, SRPK, Su(z)12, Sym, Topors, Uba1, Ubr3, Usp7, Wnk, woc, yem

Gene list: fusome organization (GO:0045478)
